Organism: Rattus norvegicus
Source: Alliance of Genome Resources disease annotations
Evidence codes: IEA electronic annotation

Associated genes (5):
- Foxp3 (forkhead box P3): marker via orthology, IEA based on FOXP3 (Hsa)
- RT1-B (RT1 class II, locus B): implicated via orthology, IEA based on HLA-DQB1 (Hsa)
- RT1-Bb (RT1 class II, locus Bb): implicated via orthology, IEA based on HLA-DQB1 (Hsa)
- RT1-Db1 (RT1 class II, locus Db1): implicated via orthology, IEA based on HLA-DRB1 (Hsa)
- RT1-Db2 (RT1 class II, locus Db2): implicated via orthology, IEA based on HLA-DRB1 (Hsa)

Disease: multidrug-resistant tuberculosis
A tuberculosis that is resistant to isoniazid and rifampicin, the two most powerful first-line anti-TB drugs.
Identifier: DOID:401
Synonyms: drug-resistant tuberculosis; MDR tuberculosis; multi-drug resistant tuberculosis
Parent terms: is a tuberculosis
